GO term: B cell differentiation
Species: Danio rerio
Database: Gene Ontology annotations
Description: The process in which a precursor cell type acquires the specialized features of a B cell. A B cell is a lymphocyte of B lineage with the phenotype CD19-positive and capable of B cell mediated immunity.
Identifier: GO:0030183
Synonyms: B lymphocyte differentiation; B-cell differentiation; B-lymphocyte differentiation
Parent terms: is a lymphocyte differentiation; is a B cell activation
Aspect: biological process
Evidence codes: IBA biological aspect of ancestor; IMP mutant phenotype; ISS sequence or structural similarity

Genes annotated directly (4):
- dnmt1 (DNA methyltransferase 1): acts upstream of or within, IMP PMID:32585597
- ikzf1 (IKAROS family zinc finger 1 (Ikaros)): acts upstream of or within, IMP PMID:16888008
- prkdc (protein kinase, DNA-activated, catalytic subunit): acts upstream of or within, IMP PMID:27566103; IMP PMID:27810924
- runx1 (RUNX family transcription factor 1): acts upstream of or within, IMP PMID:30045885

Genes annotated directly: involved in, ISS (4):
rag2 slc39a7 rabl3 rag1

Genes annotated directly: involved in, IBA (4):
- cd79a (CD79a molecule, immunoglobulin-associated alpha)
- cd79b (CD79b molecule, immunoglobulin-associated beta)
- kita (KIT proto-oncogene, receptor tyrosine kinase a)
- kitb (KIT proto-oncogene, receptor tyrosine kinase b)
